Disease: odontochondrodysplasia 2 with hearing loss and diabetes
Species: Homo sapiens
Database: GenCC gene-disease validity submissions
Identifier: MONDO:0031010

Genes (1):
- MIA3 (MIA SH3 domain ER export factor 3): strong (autosomal recessive, Labcorp Genetics (formerly Invitae)) PMID:16011615 PMID:21606205; moderate (autosomal recessive, PanelApp Australia) PMID:32101163 PMID:33778321
